Organism: Mus musculus
Source: Alliance of Genome Resources disease annotations
Evidence codes: IEA electronic annotation

Associated genes (10):
- Plg (plasminogen): implicated via orthology, IEA based on PLG (Hsa)
- Kng2 (kininogen 2): implicated via orthology, IEA based on KNG1 (Hsa)
- Serping1 (serine (or cysteine) peptidase inhibitor, clade G, member 1): marker via orthology, IEA based on SERPING1 (Hsa)
- F7 (coagulation factor VII): marker via orthology, IEA based on F7 (Hsa)
- Angpt1 (angiopoietin 1): implicated via orthology, IEA based on ANGPT1 (Hsa)
- Myof (myoferlin): implicated via orthology, IEA based on MYOF (Hsa)
- F2 (coagulation factor II): marker via orthology, IEA based on F2 (Hsa)
- F12 (coagulation factor XII (Hageman factor)): implicated via orthology, IEA based on F12 (Hsa) | marker via orthology, IEA based on F12 (Hsa)
- Kng1 (kininogen 1): implicated via orthology, IEA based on KNG1 (Hsa)
- Hs3st6 (heparan sulfate (glucosamine) 3-O-sulfotransferase 6): implicated via orthology, IEA based on HS3ST6 (Hsa)

Disease: hereditary angioedema
An angioedema that is characterized by recurrent episodes of severe swelling of the skin and mucous membranes.
Identifier: DOID:14735
Synonyms: HAE; HANE; hereditary angioedemas; hereditary angioneurotic edema; hereditary angioneurotic edemas
Parent terms: is a autosomal dominant disease; is a angioedema
Child terms with annotated genes: hereditary angioedema 1 (1); hereditary angioedema 3 (1)
